developmental and epileptic encephalopathy 90
Rattus norvegicus, Rat Genome Database disease ontology annotations

A developmental and epileptic encephalopathy characterized by onset of refractory seizures in the first days or months of life that has material basis in hemizygous or heterozygous mutation in the FGF13 gene on chromosome Xq26.

Identifier: DOID:0070381
Synonyms: DEE90
Parent terms: is a early infantile epileptic encephalopathy; is a X-linked monogenic disease; is a developmental and epileptic encephalopathy
Evidence codes: ISO sequence orthology

Genes annotated directly (1):
- Fgf13 (fibroblast growth factor 13): ISO from OMIM; ISO from ClinVar PMID:25741868
